Organism: Homo sapiens
Source: ChEA3 tissue library, innate immunity
Content: genes co-expressed with the factor in samples of this tissue

Co-expressed genes (300):
RP11-814E24.1, SLC4A5, MC2R, SCN2B, HOXB13, PDE10A, TCF21, NAV3, AC156455.2, KSR2, HLA-V, CDC27P1, SRRM4, MROH7, ANXA8L1, AC073065.3, RP11-492I2.1, NHERF2, OLA1P2, PPIAL4G, IRAK1BP1, DNAI4, KDELR1, GEMIN6, OR9Q1,
NRN1, GALNT9, REXO1L1P, GOLGA6L22, SAG, CFAP74, CTC-431G16.3, H4C15, RP11-229P13.2, CDH19, AGXT2, PGM5P2, GJD2, CDIN1, CLDN4, MARVELD3, CDY1B, DLGAP2, RP11-93O17.2, AC006509.7, IGSF9, RP11-24B13.2, PIPSL, MRPS16P3, ZNF280B,
EXPH5, FAM107A, AC073551.1, NMD3, DCD, TTC19, VWDE, MTND2P7, EYA1, SRGAP1, RIC8B, PNPT1P2, CHST12, TMEM220, COL8A1, RP11-324H7.1, MYLK3, KCNJ6, RP11-578F21.4, HNRNPA1P54, MGAT4C, SPP2, MAB21L3, CHST6, VN1R79P,
HAS2, SPINK9, CR392000.1, AC008132.13, MCF2L2, SCRG1, SIX3, NAALADL2, FAM197Y8, AC004386.4, LETM1, RNF152, CYP3A5, OSBPL6, FAM120C, CPEB1, NEUROD1, SCYL3, PCDHB1, RP5-994D16.11, PCDHA5, GAGE13, PLA2R1, GOLGA6L2, RIMS2,
DEPDC4, ZNF527, TTLL5, SLC9A4, KRT26, RPS6KA5, PRRT2, PLAG1, CRPPA, OR51C1, THAP12P4, ANKS1B, DIP2C-AS1, GSTO2, OR4G1P, EEF1A1P31, AL023875.1, DRC11, ARID5B, ZBTB8B, ZC3H8, TOGARAM2, OR6C3, SPATA17, MTCO1P1,
TMPRSS4, PGBD4, RP11-350O14.18, NPFFR1, SLC24A2, SKINT1L, FBXL18, SLC13A5, KLHL30, PRKAR2A, ZNF66, AC079355.1, ETFBKMT, ASB3, SLC4A1, CA5A, UNC93A, NFYAP1, CTD-2062F14.2, BMPR1B, ZNF835, SENP5, HEPACAM, U2AF1L4, ABCC9,
TBC1D8B, AC008914.1, RP11-307A17.2, CLDN11, ARHGEF26, GPLD1, FRK, SULT1B1, RP11-707M1.1, UBXN6, RASEF, AGO2, Z97634.3, GYG2P1, FLRT2, GS1-388B5.4, COL28A1, PLD5, RP11-473E1.1, CCBE1, RP11-111M22.2, GCNT3, RAD54L2, ATAD3C, RP11-629F19.1,
MINAR2, METTL21A, FGF13, ADAMTSL3, CEP41, KRT18P13, RP5-928E24.4, BTBD9, DPP6, LRRC74BNL, RP5-837O21.8, ZNF462, CMB9-22P13.1, ADAM32, NEK5, MS4A2, KRT15, RP11-628J14.1, SLC35G5, ZBTB25, SHISA2, GOLGA6L6, RP11-38O23.4, WDR93, WDR31,
KLRD1, TMEM144, PPM1K, RP11-484L7.1, GDPGP1, ERBB3, TMEM212, GABBR2, GRAMD4P3, MRPS23, FAM124A, PIWIL3, WFDC1, FOLH1, GRM6, POTEC, GRM2, ZNF26, PKD1L2, YPEL5P3, FAM221A, RP11-354K4.1, TMTC3, GUSBP3, LIPH,
ALG14, AC109486.1, KCNE4, ZNF397, ZNHIT1, SHROOM4, RPS3AP46, GLIPR1L2, HERC2P8, AC008565.1, TRIM72, MTND2P4, CFAP69, SYT14, NOS1, HERC2P5, AC009060.1, MARVELD2, CNKSR3, OR4K12P, RP11-749H20.3, MYO15A, CTD-2014N11.3, CCDC169, L2HGDH,
ZNF688, CIBAR1P2, LIX1, SLC35A3, PTPN14, RILPL1, KRT24, FGF8, AC073333.1, CNDP1, RNF215, RP11-313I2.5, MOGAT3, AP002962.1, ANKRD30B, ZBTB8A, HTN1, ZNF268, COG8, RP11-113I24.1, RP11-344L13.1, RHD, TRIM73, SHH, DAZ4,
MMS22L, ZNF891, MANSC1, GSDMB, WTIP, RIT1, TRIML2, INPP5F, ZNF829, PRSS27, RPL23AP86, H2BC26, FANCD2, MTCO3P4, OR8I1P, KLHL34, CCDC122, FAM228B, SLC3A1, CFAP54, GAGE2A, AC018696.1, ZNF546, RP11-451G4.2, NAP1L6P

Transcription factor: MECOM (MDS1 and EVI1 complex locus)
